Organism: Homo sapiens
Source: Enrichr library DisGeNET
Set type: genes associated with a disease
Resource: https://www.disgenet.org

Genes (37):
BACE2, ETS2, DSCR10, CYFIP1, DSCR4, KCNE2, BACE1, DICER1, KCNA3, TTC3, BRWD1, CCR6, CHAF1B, MAP3K8, CIT, TNFRSF10C, FAM3B, FMR1, RCAN1, SIM2, KCNJ6, ERVH48-1, APP, VEGFA, CBR1,
DYRK1A, CXCL12, RCAN2, TNFRSF10D, RUNX1, PIGP, TNF, SULT1E1, GAPDH, PDE10A, MIR802, DSCAM

Gene set: DOWN SYNDROME CRITICAL REGION
